Organism: Homo sapiens
Source: miEAA, NPInter mature

microRNAs (28):
- hsa-miR-551b-3p
- hsa-miR-16-1-3p
- hsa-miR-1266-5p
- hsa-miR-193a-3p
- hsa-miR-30e-3p
- hsa-miR-892b
- hsa-miR-455-3p
- hsa-miR-515-3p
- hsa-miR-374a-3p
- hsa-miR-30a-3p
- hsa-miR-186-3p
- hsa-miR-367-3p
- hsa-miR-212-3p
- hsa-miR-217-5p
- hsa-miR-765
- hsa-miR-494-3p
- hsa-miR-374b-3p
- hsa-miR-30d-3p
- hsa-miR-1182
- hsa-miR-132-3p
- hsa-miR-92b-3p
- hsa-miR-150-3p
- hsa-miR-519e-3p
- hsa-miR-524-3p
- hsa-miR-3127-5p
- hsa-miR-652-3p
- hsa-miR-25-3p
- hsa-miR-3173-3p

microRNA set: ZNF12
